primary ciliary dyskinesia 6
Rattus norvegicus, Alliance of Genome Resources disease annotations

A primary ciliary dyskinesia that is characterized by partial outer dynein arm defect and has material basis in mutation in the TXNDC3 gene on the chromosome 7p14.1.

Identifier: DOID:0110606
Synonyms: CILD6
Parent terms: is a primary ciliary dyskinesia
Evidence codes: IEA electronic annotation

Associated genes (1):
- Nme8 (NME/NM23 family member 8): implicated via orthology, IEA based on NME8 (Hsa)
